Organism: Homo sapiens
Source: miEAA, GO Annotations indirect mature

microRNAs (166):
hsa-let-7a-5p, hsa-let-7b-5p, hsa-let-7c-5p, hsa-let-7d-5p, hsa-let-7e-5p, hsa-let-7f-5p, hsa-let-7g-5p, hsa-let-7i-5p, hsa-miR-106b-5p, hsa-miR-1205, hsa-miR-122-5p, hsa-miR-1226-3p, hsa-miR-1249-5p, hsa-miR-1253, hsa-miR-1275, hsa-miR-1296-3p, hsa-miR-130a-3p, hsa-miR-130b-3p, hsa-miR-142-5p, hsa-miR-1468-3p, hsa-miR-149-3p, hsa-miR-155-5p, hsa-miR-16-5p, hsa-miR-18a-3p, hsa-miR-1909-3p,
hsa-miR-1910-3p, hsa-miR-194-3p, hsa-miR-1972, hsa-miR-19a-3p, hsa-miR-19b-3p, hsa-miR-21-5p, hsa-miR-2113, hsa-miR-217-5p, hsa-miR-221-3p, hsa-miR-2276-5p, hsa-miR-29b-1-5p, hsa-miR-301a-3p, hsa-miR-301b-3p, hsa-miR-3065-3p, hsa-miR-30a-5p, hsa-miR-30b-5p, hsa-miR-30c-5p, hsa-miR-30d-5p, hsa-miR-30e-5p, hsa-miR-3150b-3p, hsa-miR-3173-5p, hsa-miR-3179, hsa-miR-3180, hsa-miR-3180-3p, hsa-miR-3196,
hsa-miR-3202, hsa-miR-330-3p, hsa-miR-331-3p, hsa-miR-335-5p, hsa-miR-338-3p, hsa-miR-34a-5p, hsa-miR-34c-5p, hsa-miR-3666, hsa-miR-3689d, hsa-miR-3714, hsa-miR-379-3p, hsa-miR-380-3p, hsa-miR-3926, hsa-miR-3936, hsa-miR-3960, hsa-miR-411-3p, hsa-miR-4266, hsa-miR-4281, hsa-miR-4290, hsa-miR-4295, hsa-miR-4418, hsa-miR-4434, hsa-miR-4447, hsa-miR-4458, hsa-miR-4467,
hsa-miR-4472, hsa-miR-4476, hsa-miR-4495, hsa-miR-449a, hsa-miR-449b-5p, hsa-miR-4500, hsa-miR-4510, hsa-miR-4516, hsa-miR-4525, hsa-miR-4530, hsa-miR-454-3p, hsa-miR-455-3p, hsa-miR-4632-3p, hsa-miR-4650-5p, hsa-miR-4665-5p, hsa-miR-4671-3p, hsa-miR-4688, hsa-miR-4695-5p, hsa-miR-4707-3p, hsa-miR-4708-3p, hsa-miR-4709-3p, hsa-miR-4723-5p, hsa-miR-4728-5p, hsa-miR-4779, hsa-miR-4784,
hsa-miR-484, hsa-miR-486-3p, hsa-miR-500b-3p, hsa-miR-5010-5p, hsa-miR-503-3p, hsa-miR-5087, hsa-miR-509-3-5p, hsa-miR-509-5p, hsa-miR-518a-5p, hsa-miR-527, hsa-miR-548aj-5p, hsa-miR-548aw, hsa-miR-548f-5p, hsa-miR-548g-5p, hsa-miR-548x-5p, hsa-miR-5587-3p, hsa-miR-5698, hsa-miR-5702, hsa-miR-5703, hsa-miR-6090, hsa-miR-6127, hsa-miR-6129, hsa-miR-6130, hsa-miR-6132, hsa-miR-6133,
hsa-miR-615-3p, hsa-miR-615-5p, hsa-miR-625-5p, hsa-miR-6511a-5p, hsa-miR-6722-3p, hsa-miR-6743-5p, hsa-miR-6752-3p, hsa-miR-6755-5p, hsa-miR-6770-3p, hsa-miR-6777-5p, hsa-miR-6783-5p, hsa-miR-6785-5p, hsa-miR-6797-5p, hsa-miR-6798-5p, hsa-miR-6799-3p, hsa-miR-6807-3p, hsa-miR-6816-5p, hsa-miR-6820-5p, hsa-miR-6825-5p, hsa-miR-6835-3p, hsa-miR-6836-5p, hsa-miR-6851-5p, hsa-miR-6861-5p, hsa-miR-6870-5p, hsa-miR-6871-3p,
hsa-miR-6876-5p, hsa-miR-6883-5p, hsa-miR-6889-5p, hsa-miR-7106-5p, hsa-miR-7108-3p, hsa-miR-7109-5p, hsa-miR-7111-5p, hsa-miR-765, hsa-miR-8060, hsa-miR-8072, hsa-miR-8087, hsa-miR-885-3p, hsa-miR-92a-3p, hsa-miR-937-5p, hsa-miR-944, hsa-miR-98-5p

microRNA set: negative regulation of CD8-positive, alpha-beta T cell differentiation (GO:0043377)
